pulmonary venoocclusive disease 1
Homo sapiens, Rat Genome Database disease ontology annotations

A pulmonary venoocclusive disease that has material basis in heterozygous mutation in the BMPR2 gene on chromosome 2q33.

Identifier: DOID:0081268
Synonyms: pulmonary veno-occlusive disease 1; pulmonary venoocclusive disease 1, autosomal dominant; PVOD1
Parent terms: is a autosomal dominant disease; is a pulmonary venoocclusive disease
Evidence codes: IAGP association of genotype and phenotype

Genes annotated directly (2):
- BMPR2 (bone morphogenetic protein receptor type 2): IAGP from ClinVar; IAGP from OMIM; IAGP from ClinVar PMID:10903931; 10 more
- EIF2AK4 (eukaryotic translation initiation factor 2 alpha kinase 4): IAGP from ClinVar PMID:24033266
